Disease: germinoma
Species: Rattus norvegicus
Database: Alliance of Genome Resources disease annotations
Description: A germ cell cancer that lacks histologic differentiation. It usually refers to a tumor in the brain.
Identifier: DOID:3304
Synonyms: germinomas
Parent terms: is a brain cancer; is a germ cell cancer
Child terms with annotated genes: seminoma (33); dysgerminoma (6)
Evidence codes: IEA electronic annotation

Associated genes (10):
- Cdkn2a (cyclin-dependent kinase inhibitor 2A): implicated via orthology, IEA based on CDKN2A (Hsa)
- Pdpn (podoplanin): marker via orthology, IEA based on PDPN (Hsa)
- Akp3 (alkaline phosphatase 3, intestine, not Mn requiring): implicated via orthology, IEA based on PHO8 (Sce)
- Alpp (alkaline phosphatase, placental): implicated via orthology, IEA based on PHO8 (Sce)
- Braf (B-Raf proto-oncogene, serine/threonine kinase): implicated via orthology, IEA based on BRAF (Hsa)
- Cdkn2b (cyclin-dependent kinase inhibitor 2B): implicated via orthology, IEA based on CDKN2A (Hsa)
- Alpi (alkaline phosphatase, intestinal): implicated via orthology, IEA based on PHO8 (Sce)
- Alpl (alkaline phosphatase, biomineralization associated): implicated via orthology, IEA based on PHO8 (Sce)
- Ccnd2 (cyclin D2): marker via orthology, IEA based on CCND2 (Hsa)
- Mgp (matrix Gla protein): marker via orthology, IEA based on MGP (Hsa)

Further genes annotated to more specific terms (30):
Amhr2, Chek2, Dnaaf1, Fas, Faslg, Fgfr2, Fhit, Hmbs, Hras, Hrasl1, Inha, Insr, Jup, Kcne1, Kcnq1, Kit, Kras, Pcna, Pdgfra, Plaat3, Pou5f1, Prmt5, Rb1, Smad4, St14,
Tspy1, Tymp, Vegfa, Xrcc1, Zfp354a
